Organism: Homo sapiens
Source: miEAA, miRTarBase mature

microRNAs (15):
- hsa-miR-6130
- hsa-miR-4510
- hsa-miR-6838-5p
- hsa-miR-3622b-5p
- hsa-miR-885-3p
- hsa-miR-4519
- hsa-miR-6834-5p
- hsa-miR-6134
- hsa-miR-6127
- hsa-miR-6129
- hsa-miR-5693
- hsa-miR-6875-5p
- hsa-miR-6133
- hsa-miR-4713-3p
- hsa-miR-3126-5p

microRNA set: ANKHD1-EIF4EBP3
